Transcription factor: THAP6 (THAP domain containing 6)
Species: Homo sapiens
Database: ChEA3 tissue library, skin
Content: genes co-expressed with the factor in samples of this tissue

Co-expressed genes (300):
SAG, RP11-307A17.2, C5AR2, CA5A, MORN3, FRRS1L, ZNF382, RP5-1000K24.2, NPFFR1, KIR3DX1, CFAP92, TCF23, ZNF556, CTCFL, ZBTB8B, CDC20B, ZNF665, ZNF844, FCAR, HAMP, KLB, NUGGC, F2RL3, ZNF713, NIBAN3,
MEFV, NCMAP, EYS, SPIB, ACBD7, MCF2L2, HCAR1, ZNF383, IYD, KIF6, AP4S1, ZNF793, WDR31, MRPS17P1, GEMIN6, RP11-586D19.1, OLA1P3, SLC26A8, SCIMP, GALR1, ZNF774, SSTR2, PPP5D1P, PKD1L2, RP11-286N22.8,
CRX, C2orf81, CEACAM22P, PDE6A, RP11-169L17.3, TMEM213, CTD-2521M24.4, AC156455.2, TOGARAM2, TMC2, PSPN, PTCHD1, FFAR4, CLNK, SLC35E3, FAM221A, OR51E2, CTC-281F24.3, TSLIG3C, NLRP12, RP11-153M7.3, BCL2L15, SPATA6L, CYP1A2, ZNF674,
TMEM266, AC073065.3, MOBP, YWHAQP5, ZNF557, ACSM2B, FAM227A, PLEKHD1, A1BG, RP11-153I24.5, ATP1A4, CATSPERG, GRM6, LINC02898, TPTE2P2, C2orf92, SLC60A2, CHRNA7, ABHD1, TERB1, PRR19, UNC13C, PDE4C, NMNAT1, TMEM116,
AP006285.1, AP006285.2, PTGES3L, RP11-44F14.1, SFXN2, SLC36A2, RPS6KA5, ZNF785, SERPINA10, CFAP97D1, LY9, ASB18, BEND2, MYT1L, IL12RB1, CHST6, TRIM73, PDCD6IPP2, LRRC57, ZNF829, LGSN, MPLKIP, ZNF169, SLC28A2, RGR,
ZNF766, ZNF891, TLR10, USHBP1, ADH4, LRRC74B, SLC19A3, SVOP, SLC11A1, ZNF554, KCTD19, CTRC, GLIPR1L2, EFCAB3, HTRA4, AGXT, DACT3, SRARP, MDS2, RASGRP3, SCN3B, PCDHGA8, RP11-566K19.12, C4orf36, PTGR2,
METTL2B, ZNF660, IZUMO1, IZUMO2, FAM186A, DGKB, USP8, PDZD7, CACNG8, ZBTB8A, ST8SIA5, TMEM236, AC110926.4, SLC25A16, ADGRD2, RP11-15G8.1, KLHL33, CYP3A43, NPAP1, MTFMT, GPR82, SULT2A1, KCNA7, ZNF726, TTC16,
TAS2R4, TMEM78, CDKL5, FRG1HP, NKAP, RP11-2I17.1, PCDHA4, CRYBB2P1, CIBAR1P2, ZBTB25, LILRA2, ZNF506, STRC, CCDC30, KCNG4, MAS1, ZNF19, LDHAL6CP, ZKSCAN3, RNF125, DRC8, MGAT4C, C9orf85, AC016712.1, ANKRD30B,
SIGLEC8, RILPL1, RP11-455G16.1, SEPTIN14, RP11-809N15.3, CHRNB4, CCDC198, ART4, C4BPB, AARD, STMND1, KLRK1, FAM74A4, DMAC2L, ABCC13, XKR9, C8orf34, TMEM105, LYRM7, ANKRD62, ZNF835, RPS6P20, LHFPL5, EFCAB12, NEK5,
LILRA6, FCRL2, BNIP3P28, TMEM192, SYT5, TMEM130, ZNF765, OPRM1, ONECUT3, YAF2, CNKSR3, TVP23C, ZNF843, MRO, VSIG1, ZNF599, PLA2G2C, ANKLE1, WHAMMP2, SLC14A2, ZNF345, ADAM29, HDIP1, CFAP74, CTD-2554C21.2,
TFPI, SV2C, ANXA13, DHODH, CTB-134H23.3, LAIR1, ENPP6, ZNF385C, DFFB, CCDC90B, ADGRG2, ACSM2A, GYG2P1, OPRD1, ZFP14, RP11-77H9.1, GTF2IRD2, RGS13, OLA1P2, SLC52A1, COL28A1, RIMS2, LCLAT1, CDH7, SCAI,
FAM47E, RP11-583F2.1, RP1-274L7.4, XPNPEP3, WNT9B, PCDHGA6, KLRD1, RHEX, GOLGA6L22, DYNC2LI1, ABHD18, PPIP5K2, RP11-111M22.2, SMIM31, FAM9B, CYP17A1, MTO1, KCNK3, AS3MT, SCAND2P, TM2D1, MYH7B, ZNF620, SLC27A5, RP11-390M11.1
